Organism: Mus musculus
Source: Mouse Genome Informatics, Mammalian Phenotype annotations of single-gene genotypes

Genes whose perturbation gives this phenotype (43):
- Acta1 (actin alpha 1, skeletal muscle): Acta1<tm1Jll>/Acta1<tm1Jll> PMID:12138199
- Barx2 (BarH-like homeobox 2): Barx2<tm1Rsd>/Barx2<tm1Rsd> PMID:22076929
- Bub1b (BUB1B, mitotic checkpoint serine/threonine kinase): Bub1b<tm2.1Jvd>/Bub1b<+> PMID:23300461
- Capn3 (calpain 3): Capn3<tm1.1Hiso>/Capn3<tm1.1Hiso> PMID:20592470
- Clcc1 (chloride channel CLIC-like 1): Clcc1<m1J>/Clcc1<m1J> PMID:25698737
- cod (cerebellar outflow degeneration): cod/cod
- Col13a1 (collagen, type XIII, alpha 1): Col13a1<tm1Pih>/Col13a1<tm1Pih> PMID:11583983
- Col25a1 (collagen, type XXV, alpha 1): Col25a1<tm1.1Tiwa>/Col25a1<tm1.1Tiwa> PMID:24453327
- Cth (cystathionine gamma lyase): Cth<tm1Iish>/Cth<tm1Iish> PMID:20566639
- Dmd (dystrophin, muscular dystrophy): Dmd<mdx>/Dmd<mdx> PMID:26566673; Dmd<em#Tve>/Y PMID:31028078
- Dmpk (dystrophia myotonica-protein kinase): Dmpk<tm1Rdd>/Dmpk<+> PMID:8673132
- Dnm2 (dynamin 2): Dnm2<tm1.1Ics>/Dnm2<+> PMID:20858595; Dnm2<tm2.1Ics>/Dnm2<+> PMID:32129442
- Dock1 (dedicator of cytokinesis 1): Dock1<tm1Jfco>/Dock1<tm1Jfco> PMID:18820033
- Dusp1 (dual specificity phosphatase 1): Dusp1<tm1Brv>/Dusp1<tm1Brv> PMID:20371627
- Fbn2 (fibrillin 2): Fbn2<mz>/Fbn2<mz> PMID:20161761
- Fhl1 (four and a half LIM domains 1): Fhl1<tm1.1Mihi>/Y PMID:25274776
- Fzd4 (frizzled class receptor 4): Fzd4<tm1Nat>/Fzd4<tm1Nat> PMID:11425903
- Gmppa (GDP-mannose pyrophosphorylase A): Gmppa<tm1d(EUCOMM)Wtsi>/Gmppa<tm1d(EUCOMM)Wtsi> PMID:33755596
- Lamc1 (laminin, gamma 1): Lamc1<tm1Strl>/Lamc1<tm1.2Strl> PMID:22767514
- Lmna (lamin A): Lmna<Gt(S7-1F1)Sor>/Lmna<Gt(S7-1F1)Sor> PMID:21818413
- Myh3 (myosin, heavy polypeptide 3, skeletal muscle, embryonic): Myh3<tm1.2Sajm>/Myh3<tm1.2Sajm> PMID:32094117
- Neb (nebulin): Neb<m1Anu>/Neb<m2Anu> PMID:32066503
- Pabpn1 (poly(A) binding protein, nuclear 1): Pabpn1<tm1.2Gpvl>/Pabpn1<+> PMID:28575395; Pabpn1<tm2.2Gpvl>/Pabpn1<+> PMID:28575395
- Parl (presenilin associated, rhomboid-like): Parl<tm1.1Bdes>/Parl<tm1.1Bdes> PMID:16839884
- Pax7 (paired box 7): Pax7<tm1Pgr>/Pax7<tm1Pgr> PMID:11030621
- Plaa (phospholipase A2, activating protein): Plaa<em1Pmi>/Plaa<em1Pmi> PMID:28413018
- Plec (plectin): Plec<tm5Gwi>/Plec<tm5Gwi> PMID:18490514
- Plpp7 (phospholipid phosphatase 7 (inactive)): Plpp7<em1Eno>/Plpp7<em1Eno> PMID:33514739
- Ppp3cb (protein phosphatase 3, catalytic subunit, beta isoform): Ppp3cb<tm1Jmk>/Ppp3cb<tm1Jmk> PMID:12773574
- R3hdml (R3H domain containing-like): R3hdml<tm1Mita>/R3hdml<tm1Mita> PMID:31524320
- Rer1 (retention in endoplasmic reticulum sorting receptor 1): Rer1<Gt(RRN159)Byg>/Rer1<+> PMID:21187406
- Rps6kb1 (ribosomal protein S6 kinase B1): Rps6kb1<tm1Gtho>/Rps6kb1<tm1Gtho> PMID:17550782
- Ryr1 (ryanodine receptor 1, skeletal muscle): Ryr1<tm1.1Dhm>/Ryr1<+> PMID:19959667
- Scyl1 (SCY1-like 1 (S. cerevisiae)): Scyl1<tm1.1Spel>/Scyl1<tm1.1Spel> PMID:29437892
- Selenon (selenoprotein N): Selenon<tm1.2Mred>/Selenon<tm1.2Mred> PMID:21858002
- Ski (ski proto-oncogene): Ski<tm1Cco>/Ski<tm1Cco> PMID:9284043
- Slc6a6 (solute carrier family 6 (neurotransmitter transporter, taurine), member 6): Slc6a6<tm1Jaz>/Slc6a6<tm1Jaz> PMID:18407290
- Stim1 (stromal interaction molecule 1): Stim1<tm1.1Pg>/Stim1<+> PMID:31666234
- Tcap (titin-cap): Tcap<tm1Mkc>/Tcap<tm1Mkc> PMID:20233748
- Tnnt1 (troponin T1, skeletal, slow): Tnnt1<tm1Jin>/Tnnt1<tm1Jin> PMID:24445317; Tnnt1<tm1.2Jin>/Tnnt1<tm1.2Jin> PMID:24445317
- Trim32 (tripartite motif-containing 32): Trim32<Gt(BGA355)Byg>/Trim32<Gt(BGA355)Byg> PMID:19155210
- Trim72 (tripartite motif-containing 72): Trim72<tm1Hta>/Trim72<tm1Hta> PMID:19043407
- Usp19 (ubiquitin specific peptidase 19): Usp19<Gt(XG128)Byg>/Usp19<Gt(XG128)Byg> PMID:26048142

Phenotype: decreased skeletal muscle fiber diameter
decreased width of the cross-sectional distance that extends from one lateral edge of a skeletal muscle fiber, through its center and to the opposite lateral edge
Identifier: MP:0009402
Synonyms: decreased skeletal muscle fibre diameter; reduced skeletal muscle fiber diameter; reduced skeletal muscle fibre diameter
Parent terms: is a decreased skeletal muscle fiber size
